# ATP-dependent protein folding chaperone

Organism: Candida parapsilosis CDC317
Source: Gene Ontology annotations
Aspect: molecular function
Evidence codes: IEA electronic annotation

Binding to a protein or a protein-containing complex to assist the protein folding process, driven by ATP hydrolysis.

Genes annotated directly: enables, IEA (19):
SSZ1, KAR2, CPAR2_700380, CCT2, CPAR2_400300, LHS1, TCP1, HSP60, SSB1, CCT6, HSP90, SSC1, CPAR2_702380, CCT8, MSI3, SSA2, CCT3, CCT7, CCT5

Identifier: GO:0140662
Parent terms: is a protein folding chaperone; is a ATP-dependent activity
